Organism: Homo sapiens
Source: ChEA3 tissue library, brain
Content: genes co-expressed with the factor in samples of this tissue

Co-expressed genes (300):
OR1L6, RP11-52B19.1, SCML2P1, FYB1, RP11-357G3.2, KYNU, PLOD2, FXYD5, BLTP3B, KCNE4, RHOXF2, CARD10, FOXL1, TMPRSS15, MLPH, TBC1D8B, ANKRD36BP2, NT5E, ZNF483, ADAM32, CX3CR1, RAB27B, NEDD4, ITGB3, NAV3,
TMEM212, S100A6, SH2B3, SULT1B1, CD2AP, WDPCP, AHR, CRYBG1, CDH13, RPL9P30, KCNV1, C1orf94, OTOGL, CCDC125, RPL9P32, CD109, PLP2, FOSL1, CTC-412M14.5, UGGT2, ERAP2, CD163L1, CAV1, HTN3, ITGA5,
SHISA9, ITGA3, TRAPPC3L, HGF, MPV17L, LIMD1, CHD9, TRPM7, ATL3, GPR22, KLRD1, SERPINA10, P4HA2, LOXL1, CFAP54, DNAJC10, SLC25A16, HTN1, ANKRD36, IYD, FRK, GADL1, FMN1, AC004231.7, DPY19L2P2,
MIPOL1, TMEM182, TMEM45A, FAM241A, ANKRD36C, MYLK3, RPS3AP30, CFAP69, HOMER1, SLC16A7, VPS13A, ASTN2, ROCK2, STK3, LRP1B, MYCBP2, SLC38A6, HECTD1, ADAMTSL3, FAM228B, LGALS1, PARGP1, ASPH, MYOF, CTD-2367A17.1,
ERC2, CFLAR, DMD, ALDH3B1, NIBAN1, CYSLTR1, EIF4G3, DCBLD2, SERPINA6, ACOT11, AC073621.2, AC021876.4, LMO7, MCTP2, EREG, IQGAP3, SPTLC3, RP11-47I22.4, MYBL1, BTBD8, MBNL1, AC090094.1, TOGARAM2, ATP9B, MBD5,
XAF1, RPAP2, STEAP3, SMG1P1, HERC4, ANXA1, GGT8P, CCDC144A, ATRNL1, AKR1C7P, KPNA5, CDKL5, PADI3, TRGV7, CCDC186, RP11-30B1.1, NIBAN2, CYB5R5, RAC2, RP11-667F9.1, DDX43P3, LOXL2, TRIM22, FSIP2, BHMT2,
GXYLT1P3, USP32, BLOC1S6, UGT1A1, KCNMA1, RP11-153F5.3, ATP8B1, IGFBP6, TPH2, ANKRD28, TLR4, RP6-60B16.1, PLAU, YY2, PUS7L, AC098826.5, CGB8, ATP13A3, MACF1, REXO1L1P, KCNK6, SYNE3, KIAA1328, CAVIN3, CTDSPL2,
ARFGEF1, CTB-60B18.15, PNLIPRP3, BTBD10, ZBTB38, CCDC169, ACSM2B, MIA2, CAVIN1, ALDH1A3, ABCA6, COL6A3, UBR3, ADGRF1, ZP1, MORC4, TCAF2, SCAI, RP11-455G16.1, KLHL34, BLK, MMP2, ROS1, ASXL2, RP11-10O17.1,
C4orf36, ARHGEF28, ZNF37BP, USP53, NOPCHAP1, RTL3, SP100, SAMD12, SMCHD1, CSMD1, IGKV1OR-2, TMEM158, TMEM154, DNAH7, UGGT1, IRAK1, IGKV1OR9-2, KRTAP16-1, KRT79, SMG1P3, RGPD6, RP11-484L7.2, OR10Y1P, NEK10, KRTAP1-5,
ALPK1, ZNF37A, NRP1, CNTN5, CSMD3, SFT2D2, ARHGEF12, SLC35A3, FCRL5, PTGES, ATP10B, ABCA9, GLB1L3, FAM120A, RP11-536C10.3, CPA4, TEX35, S100A3, ANKRD36B, CTD-2525I3.8, PARP15, AL023806.1, ZC3H11D, RP11-299H22.3, ZSCAN30,
IL12RB2, HECW1, STXBP5, TTN, PALS2, FCN1, ZNF519, ADGRB3, KANSL1L, KCNH5, ADGRF4, RSPH3, TNFRSF9, GRIN2B, HMGN1P13, FBXO15, GREM1, ABCC9, RPL39P29, SUMF1, SOD2, LRRC7, TIGD1, PPFIBP1, EMP1,
XKR4, EPPIN, ACSM2A, ZNF471, SBSN, RAD50, CLN5, BMS1P2, C4orf50, HOXD11, AHNAK2, DLG1, SLC8A1, CA9, CALU, RYR3, CPLANE1, INTU, CAPS2, IKZF3, EML2, ZBTB1, GFPT2, REL, OR4D6

Transcription factor: ARNTL2 (basic helix-loop-helix ARNT like 2)
